Transcription factor: HOXB3 (homeobox B3)
Species: Homo sapiens
Database: ChEA3, ARCHS4 co-expression library
Content: the 300 genes whose expression follows the factor's most closely across public RNA-seq samples

Co-expressed genes (300):
HOXB6, HOXB5, HOXB8, HOXB9, HOXB4, HOXA5, HOXB2, HOXC4, HOXA3, LENG8, PRRC2A, HOXD3, SRRM2, TNRC18, ACIN1, HOXD10, HOXB7, ATN1, HNRNPUL1, HOXD4, KMT2D, PAX2, INPPL1, LZTS2, ABL1,
MAST2, BAHCC1, SRCAP, HOXC6, HOXA10, PRRC2B, SF1, RAI1, ACTN4, SELENON, HOXD9, HOXA2, RERE, NCOR2, CIC, VIM, SNRNP70, ZDHHC8, ZMIZ2, HCFC1, PTK7, FBRS, PRR12, U2AF2, KDM5C,
HOXA4, DDX17, ADCY6, HOXA6, TAOK2, MYO15B, KMT2B, LTBP4, HNRNPL, PKD1P1, ANKRD52, GANAB, MYO1C, PLXNB2, ADGRA2, MTA1, ZNF664, SFPQ, ILF3, CPSF1, CAPN15, HOXA9, CIZ1, ZC3H7B, ERF,
SORBS3, SF3A2, RHBDF1, TMEM259, LAMB1, ZMIZ1, FOXD1, ATXN2L, TRRAP, SYMPK, PXDN, CDH24, CAVIN1, POM121, DVL3, MAZ, COL6A1, PRKCSH, FOXF1, ZNF703, EHD2, UBR4, SCAF1, DDX11, SUPT6H,
CRAMP1, INTS1, MDC1, PCBP2, LTBP3, DDR2, WIZ, ZNF503, PRPF8, HOXC5, MLXIP, MPRIP, LDB1, COL4A2, GIGYF1, BLTP2, CHD3, CDC42BPB, KIRREL1, ADAMTS14, MXRA8, GOLGA2P7, LAMC1, TAF15, PIEZO1,
SCRIB, INTS3, FOXL1, ZNF598, SMAD3, PTMS, PBX2, ARFGAP1, SPEN, FUS, PNPLA2, NEURL4, BAG6, SKI, FOXC1, SAMD4B, MLLT6, REPIN1, NRARP, HDAC7, MGAT4B, NPIPA1, TRIO, NID1, CNOT12,
NUMA1, LAMB2, PTPN23, LAMA4, EMILIN1, GAPT, WASH5P, LMNB2, CCDC188, HNRNPU, INF2, ARHGEF17, AGRN, DCHS1, TNS2, SYNGAP1, FKBP10, ABCC1, ADAMTS15, MRC2, GOLGA8N, ZSWIM8, COL6A2, CHD4, PHLDB1,
AKT1, PKN3, EFEMP2, POLE, TSC2, SLC4A2, LRP5, SUGP2, AKT2, NFIC, GALNT5, GTF2I, BMI1, EIF4G1, DNM2, FBXL19, MT-ND5, FAM120A, STRN4, COL18A1, NSD2, ZNF768, KDELR1, SLC35E2B, PPP1R12C,
SP1, JCAD, MT-ND4, SEC16A, ENGASE, CHPF2, SCARF2, GOLGA6L5P, LASP1, HOXD11, MSRB3, CARM1, HNRNPA3, MTCL2, CD248, EEF2, HDLBP, GPSM1, HUWE1, SLC12A4, ARHGAP35, CLASRP, CAPNS1, TUBGCP6, PHF2,
CNOT3, NYNRIN, VARS1, HOXB1, CPSF7, CCNL2, IGFBP5, SZRD1, TCF21, MEX3B, NUP214, BTBD2, EVC, NFE2L1, GTF2IP20, MICALL2, SH3BP4, CSNK1E, CFAP144P1, AHSA2P, EVX2, PTPRS, CPED1, REXO1, FAM193B,
AP2A1, GCN1, CRTAP, PLXND1, UBA1, SIX1, NR2F2, AKT1S1, PCSK4, ZNF629, MYH9, FGFRL1, ADD1, DGCR8, MED15, SETD1A, PTOV1, MARVELD1, TIMP2, SYDE1, HSPB6, RAB2A, MED12, NID2, MLEC,
FBRSL1, CPXM1, LAMA5, ASXL1, CABIN1, DAZAP1, ZNF512B, CD151, GOLGA6L10, STPG3, TRIOBP, RNF151, UBTF, PRR30, ANKRD11, TEAD1, SMC1A, PCNX3, LGALS1, GAS6, KANK2, GTF3C1, PRM3, PRKG1, TRIM28
